Organism: Homo sapiens
Source: Probes & Drugs

Targets (6):
- CYP2C9 (cytochrome P450 family 2 subfamily C member 9): biochemical pActivity 5.7
- CYP2C19 (cytochrome P450 family 2 subfamily C member 19): biochemical pActivity 6.25
- CYP1A2 (cytochrome P450 family 1 subfamily A member 2): biochemical pActivity 4.6
- GAA (alpha glucosidase): biochemical pActivity 5.5
- CYP3A4 (cytochrome P450 family 3 subfamily A member 4): biochemical pActivity 4.85
- TSHR (thyroid stimulating hormone receptor): biochemical pActivity 4.7

Compound: PD233886
